# episodic kinesigenic dyskinesia 1

Organism: Rattus norvegicus
Source: Rat Genome Database disease ontology annotations
Evidence codes: ISO sequence orthology; ISS sequence or structural similarity

A dystonia characterized by recurrent brief involuntary hyperkinesias triggered by sudden movements that has material basis in autosomal dominant inheritance of heterozygous mutation in the proline-rich transmembrane protein 2 gene (PRRT2) on chromosome 16p11.

Genes annotated directly (1):
- Prrt2 (proline-rich transmembrane protein 2): ISO from OMIM; ISO from ClinVar PMID:19914906; ISO from CTD PMID:22101681; 1 more

Identifier: DOID:0090053
Synonyms: dystonia 10; DYT10; EKD1; Familial Paroxysmal Dystonia; Familial Paroxysmal Kinesigenic Dyskinesia; Paroxysmal kinesigenic choreoathetosis
Parent terms: is a autosomal dominant disease; is a Episodic Kinesigenic Dyskinesia
